Organism: Homo sapiens
Source: Harmonizome dataset GeneRIF Biological Term Annotations
Set type: biological term
Association: gene-biological term associations from literature-supported statements describing functions of genes
Measurement: association by literature curation

Genes (175):
ABCC4, ABCC5, ACTN1, ADORA2A, AGT, AGTR1, APOL1, AQP1, AQP4, AQP9, AR, ATP2A2, ATP2C1, BDNF, BMP2, BSG, C3, C5AR1, CABP1, CACNA1A, CACNA1D, CACNA1F, CACNA1H, CALHM1, CAPN1,
CAPN2, CASR, CAV1, CCL2, CCL28, CD209, CD36, CD38, CD40, CDC42, CDH1, CFL1, CFTR, CHAC1, CHRNA7, CHUK, CLEC4M, CNR1, CNR2, CRTC2, CTNNA1, CXCL5, CXCL8, CXCR4, CYBB,
DRD2, EBI3, EDN1, EDNRB, EGF, EGFR, ESR1, F2, F2R, FERMT3, GABRA1, GNA12, GNA13, GRIK1, GRIN1, HMOX1, HRH3, HTT, IFNB1, IL17A, IL1B, IL6, INS, ITGA4, KCNA1,
KCNN2, KCNQ2, KISS1, KISS1R, KLHL1, LRRC8A, LTB4R, LTF, MAP3K5, MAPK1, MAPK3, MFN2, MIR27A, MIR27B, MTMR6, NFKB1, NLRP3, NOS1, NOX1, NPC1L1, NR3C1, NUMB, ORAI1, ORAI2, ORAI3,
P2RX1, P2RX4, P2RX7, PADI4, PANX1, PKD2, PLA2G1B, PLA2G2A, PLA2G5, PLA2G6, PRKCA, PRKCG, PRKCQ, PRKCZ, PTPN1, RAF1, RELA, RHAG, RHCG, RHOA, ROCK1, SCARB1, SCN1A, SCN5A, SELE,
SELL, SLC11A2, SLC12A4, SLC12A5, SLC12A6, SLC12A7, SLC17A5, SLC22A5, SLC26A6, SLC29A1, SLC2A1, SLC39A14, SLC39A2, SLC39A4, SLC3A2, SLC8A1, SNAPIN, SNTA1, SRC, SRI, STAT3, STIM1, STIM2, SYT2, TBXA2R,
TJP1, TLR4, TLX2, TNFAIP3, TNFSF10, TPCN1, TRPC1, TRPC3, TRPC5, TRPC6, TRPC7, TRPM2, TRPM7, TRPM8, TRPV1, TRPV2, TRPV4, TRPV5, TRPV6, TSLP, TXNIP, VCAM1, VEGFA, YY1, ZP3

Set: influx
